Organism: Homo sapiens
Source: PanglaoDB
Organ: Connective tissue
Germ layer: Mesoderm

Canonical markers (6):
BMP4, BMP5, COL15A1, COL4A1, GDF10, WNT2

Other markers (29):
B4GALNT1, CALB2, CD248, CDH11, DES, FAP, ICAM1, ICAM3, ITGA4, ITGAV, KIT, LAMC2, LUM, MADCAM1, MME, MMP1, MMP2, MMP9, MMRN2, PDGFRA, PDGFRB, PECAM1, SNED1, TLR1, TLR2,
TLR3, TLR4, TNC, VCAM1

Cell type: Stromal cells
